Joubert syndrome 23
Homo sapiens, GenCC gene-disease validity submissions

Identifier: MONDO:0014664

Genes (1):
- KIAA0586 (KIAA0586): strong (autosomal recessive, Ambry Genetics); strong (autosomal recessive, Labcorp Genetics (formerly Invitae)) PMID:26026149 PMID:26096313; definitive (autosomal recessive, G2P) PMID:26026149 PMID:26096313; strong (autosomal recessive, PanelApp Australia) PMID:26096313 PMID:26166481
